protein transport
Homo sapiens, Harmonizome dataset GO Biological Process Annotations 2015

The directed movement of proteins into, out of or within a cell, or between cells, by means of some agent such as a transporter or pore. (Gene Ontology, GO_0015031)

Link: http://amigo.geneontology.org/amigo/term/GO:0015031
Set type: biological process

Genes (1143):
VPS29, RGPD8, CSE1L, ATP6V1B2, CANX, SEC31A, MX2, CBLN1, NSF, SYNGR2, NUP62CL, RAB25, KPNA3, TOMM6, IPO13, SNX7, DNAJC19, COG2, PEX2, RAB6A, CD24, CHMP5, RPL5, WFS1, AP2A2,
PDIA4, STRADB, DERL1, AGT, RNF19B, RAB27B, FBXO7, ATP6V1A, SPCS2, LMNA, AP3D1, RPL35A, SNX24, VPS4B, VAMP4, NCF1, POLA2, PGAP2, HDAC6, AHCYL1, UNC119B, GPAM, YWHAH, MAMDC4, RAMP2,
SRP54, COG6, COG8, TOMM22, SEC22A, SDAD1, ASPSCR1, LMTK2, GORASP1, COPB1, VPS13D, NGFR, FOXP1, RPL23A, HTT, BLOC1S3, TIMM8B, XPOT, RPL36A, BCAP31, SNX17, LAX1, EXOC6, VIPAS39, ATP6V1H,
RPL13A, RAB39B, RABGEF1, GPR119, LONP2, KLHL20, RAB31, PDIA3, DENND4C, RAB40C, RPS27, RPL18A, YIF1A, PEX26, TBC1D5, SNX12, SNX21, NAPG, UNC93B1, GOPC, AP1S2, CFL1, PHIP, FFAR1, ZDHHC3,
GGA1, MAPK9, VAMP3, TOMM70, LMF1, TF, ZW10, RILP, CLTCL1, GLE1, RGPD2, RPS12, PKD1, SNX30, CENPF, TOM1L1, APOE, SRP72, RAB32, TRPS1, AKT1, ATG4A, EIF5AL1, RBSN, PPID,
CCDC91, COG1, ITGB1BP1, EXOC2, NUP62, ZP2, CHMP2A, STAM, RAB9B, GGA3, SLC25A6, CD36, RAB30, FRAS1, CBLB, RAB37, EIF4ENIF1, TGFB1, NAPA, EPS15, LMAN2L, VPS35, VPS28, TMEM115, RAB3IP,
PIK3R4, CLTC, RAB33A, SEC11C, RPL7A, ANKRD27, COX18, TAP1, STXBP4, SMAD2, APBA3, AP1M1, MVB12B, GAS6, XPO1, RPL34, MTX2, ATP6V1C1, EXOC6B, RPS15, SCG5, SNX16, NECAP1, GOLPH3, AP3B1,
TMED1, RAB29, AGAP2, BBS5, TRAM2, TNKS, ATP6V0D1, RAB39A, DUOXA2, ATP6V1E1, RAB3B, SEC22B, MVP, YWHAB, SSR3, STX17, RPL26, RILPL2, CHMP6, RPS2, CHP1, SERP2, HSPA9, MYO1C, SEC22C,
RPS29, DUSP16, NXT2, ACVR2B, ANKRD50, AKAP6, RPH3A, SEC61B, CLIP3, RPS14, CCDC22, GRPEL2, ING1, PPT1, ATG4D, ATG4B, RHOD, LYST, GSK3B, YWHAE, ABCA1, NFKBIA, LILRB1, HERC2, VPS13C,
STXBP2, RAB11FIP2, AZGP1, RPL10, RPS23, ATP6V1C2, TFRC, KCNIP3, COPG1, ZDHHC17, TGFB3, VTCN1, ADAMTS9, DDOST, MCOLN1, POM121, OGA, ATG10, NUP188, RAB40A, TRAM1L1, BBS9, ILDR2, CYB5R4, NEUROD1,
RPL3, LYN, TOR1A, RPL23, RPL27, MIA3, TOMM34, ICMT, CALCR, TRAM1, AP4E1, TMED4, RAB5C, NAPB, SNX13, STX11, LMAN2, AKAP5, NUP160, RASSF9, SENP2, RABL2B, PEX16, SORL1, ARF1,
ATP1B1, ERC1, MFF, VPS45, VPS39, BCAP29, EIF2AK3, BTF3, RPH3AL, HOOK1, COG7, RPS7, CHM, WASHC2A, RPL24, RHBDF1, ATG9A, OLFM2, NACAD, VPS13A, KIF18A, GNPTAB, POFUT3, MT3, SYNRG,
SEC61A2, RUFY1, RPL6, RPS18, RAB11A, RAN, ARL3, JAK3, ATP6V0E1, STAP1, RAB40B, SAR1B, ATP6V1F, MYADM, RPL26L1, MYO5B, TSG101, GDI2, MACIR, PIK3R1, BBS4, NUP155, ANK2, TNFSF13B, HOOK3,
TOMM20L, ECT2, GOLGA4, NECAB3, ATP6V1G2, COG3, ZFAND6, NAGPA, PPP1R10, RAB24, COG4, PIP5K1A, RAB38, CADPS, RPL29, PACS1, NOP58, ABCB9, RAB33B, NCKIPSD, ARFIP1, TRIM27, TBC1D17, TOMM20, TIMM17A,
ATP6AP1, ZFYVE9, PAFAH1B1, SEC11A, RABEP2, STXBP5, SPIRE2, HNF1B, RPL19, YWHAG, SEC31B, MTX3, DDX19A, EXOC3, RPL3L, YWHAZ, NUP88, MYL12A, AP1B1, UBE2Q1, KLRF2, BBS1, FIS1, XBP1, VTI1A,
MYO7A, ITGB1, CDK5, AP5B1, MGARP, GRIK2, RPLP1, CUBN, DOP1A, NUP43, VPS53, NASP, SRP68, DMBT1, IPO11, CCHCR1, SNX27, SSR4, RPL8, AKAP12, LRP1, GOLGA1, RAB7B, SNX15, SERP1,
RAMP3, RPN2, NOTCH1, NLGN1, TACR2, RAB5A, SNX33, TIMM44, DAB2, AP3M1, IFIT1, GUK1, LCP2, BTN3A2, TMED5, FYB1, TOMM40L, CEP57, SPIRE1, PEX12, RAB8B, PEX1, RBM22, SIX3, CAMK2G,
CLIP1, UNC50, AHCTF1, JUN, BSG, SNX32, ERP29, DAG1, SNX3, NPM1, SYNGR1, RPL38, SFT2D3, CTTN, SCARB2, RANBP6, GOLT1A, GIPC1, STXBP5L, RPL10A, NUP153, COPZ2, RAB15, VPS35L, IFNG,
GABARAPL2, SCFD1, DNAJC14, SEC62, DOP1B, SCFD2, CD74, RAB41, RAB40AL, DNLZ, NUP107, ATG7, SIX2, RAB3C, ACD, PHAX, AP1S3, GOSR2, BTN3A1, TAOK2, LTBP2, ATG3, SCAMP3, AGAP3, VAMP8,
RAB14, LRSAM1, CPLX1, COPE, SEC63, TOMM5, RABL3, C2CD5, IFT56, IFT20, RANBP17, REEP2, RPS17, RPL4, ATP6V1G1, SPCS3, COPB2, AAAS, RINT1, DENND1B, SCAMP1, RPS6, PRKG2, RABIF, SDCBP,
NACA2, APBA2, VPS37D, ANXA1, ATP6V0E2, PEX14, NUP50, DENND1A, PTCH1, NOD2, BBIP1, NUP93, SLC18A2, FHIP1B, CHMP2B, TIMM9, TXNIP, PMPCA, RAB11B, ARF4, VPS25, AMN, BMAL1, PTTG1IP, IPO5,
RBPJ, SPRN, ARL4D, CACNB1, RAB17, LMAN1, ARCN1, RILPL1, AP5Z1, ZFYVE16, SNX20, RAB8A, RAB4B, MLPH, EHD1, MS4A2, TIMM21, UNC119, STON2, DERL2, GCKR, RAB34, ABRA, RPS24, PLEKHA8,
WASHC2C, SNX2, VPS11, SCAMP4, PLEKHF2, TOMM40, GPIHBP1, CCR7, LEP, CHMP1A, PPARG, BBS2, LIN7C, RAB2A, ABCG1, DYNLT1, RAB12, RPS20, ZG16, STX10, CCT6B, CHML, HID1, PLEK, HSPA4,
ARF6, AAGAB, SLC15A2, RPL13, PDX1, VPS26B, TOM1L2, RPLP0, YKT6, AP1G1, ARFGEF2, HIKESHI, RPL15, PEX6, S100A12, SLC7A6OS, AGAP1, HSP90B1, PICK1, STYX, MYO5A, RPL27A, PCSK5, TNPO3, VPS33B,
KDELR3, NUP85, MAPK1, POU2F2, RPL14, MLC1, SYTL3, NOX5, NOTCH2, PPP3CA, TMED9, TIMM10B, CADPS2, F2RL1, GATA3, NDUFA13, BET1, PEX7, TRIM3, RASEF, RRBP1, RGPD1, ZFAND2B, SNX22, TTC8,
PML, CEP41, TRAK2, RAB2B, GFER, UBAP1, VPS33A, YWHAQ, VGF, TMED10, ATP6V0D2, ATP10B, COL1A1, USE1, TRNT1, EGR2, SEC23A, AP2M1, AP1M2, HOOK2, SEC16B, SYTL5, AIM2, RGPD3, ENY2,
PEX19, CHMP4A, SLC30A8, GRPEL1, XPO5, CD63, RAB11FIP5, RFTN1, FGF9, DENND2A, TESC, VTA1, TCF7L2, SCAMP2, COPG2, ARFGEF1, RTP4, OPRD1, APPBP2, PPY, MSR1, NUP214, RPL9, SNX19, WASHC5,
RPS13, ZP3, ARRB2, CTSA, RPL18, DNAJC13, RAB42, RAB6C, SRP9, TNPO1, RAB23, SEC16A, ATG16L1, PSEN2, ATP6V0A2, ACAP1, MCFD2, RPS21, EXOC8, PEX5L, ADORA1, LSG1, OR1D2, STX19, VPS26C,
NUP210, RPL36, STX1A, RAB3D, PMPCB, ATP6V1D, GOLT1B, KPNA2, RPS3A, ATP6V0A1, IPO7, LIN7B, AP1AR, SYTL1, TAP2, MICALL1, ARFRP1, XPO6, ARFGAP2, BCL3, AKT2, NUTF2, RAB6B, TREM1, AP2A1,
AKR1C3, RPL28, RPL7, TOB1, SEC23B, KPNA4, PEX5, MYH9, NUP58, TNF, STX16, NDC1, RPS8, CHI3L1, DGKD, ARL6, ATP6V1B1, IPO8, RPL21, MACF1, TRIP11, KATNB1, VPS51, SEC61G, SFT2D2,
CHCHD4, PRICKLE1, CHMP4B, TGFB2, PCLO, RAB4A, AP5S1, CPLANE2, STX5, SYTL2, SLC15A1, SRP14, VPS13B, F2R, APOC3, SLC15A5, RPS28, RAB35, KPNA1, SAMM50, MCL1, SSR2, AP5M1, ACTN4, HSP90AA1,
VPS18, EGF, ATP6V1E2, RPSA, SCAMP5, SFT2D1, RAB27A, SNX31, PDE2A, NMD3, DMTN, CBLN4, SEC24C, TP53, PITPNM1, GPM6B, TIMM10, PALM, TIMM13, TSC2, SIL1, IFT27, VAMP7, SRP19, ARF3,
KIF13A, PNP, RPS25, SEC13, PEX10, RAP1A, CALR, SYK, AKTIP, PSEN1, ARHGAP33, KPNB1, STX7, GOSR1, RPS5, NUP37, COPA, XPO4, CLTB, CXCL10, PRAF2, TIMM17B, COMMD1, SLU7, STX18,
PAN3, RPL12, VPS54, RAB3IL1, VTI1B, VPS37C, TNPO2, PKDCC, ATP6V0A4, SNAP29, DNAJC27, JAKMIP1, MTM1, GAL, NEDD4, SELENOS, RHBDF2, SNX9, SEC23IP, AP3S1, BID, RAB43, STX4, BLOC1S6, SEC24A,
AP4B1, VPS41, FMN2, PREB, AP3S2, SNX5, SLC11A1, GCC2, NUP54, ERBIN, TMED3, PRKCI, SAR1A, PEX3, PARD3, STRADA, ARFGAP3, MYO6, APOB, SYTL4, TLK1, RAB22A, RIMS2, SELENBP1, RPL31,
SVBP, NXT1, PGAP1, VPS37B, MC4R, RAB9A, ARRB1, EXOC4, RPL22, BECN1, RPL37A, ATP10D, RAB26, VPS4A, APOBEC1, KPNA7, SNX18, GOLGA7, NLRP3, VPS37A, KLC1, ATP6V0B, WASHC1, RTN2, RPS4Y1,
RAB21, RAB1B, GABARAP, SNAPIN, AP4M1, MVB12A, NKD2, HOMER3, MTX1, KIF17, CALCRL, SNX8, RPS27A, PAM16, SNUPN, SYS1, ATP6V1G3, RAMP1, TSNAX, WASHC4, BET1L, RERE, XPO7, CPLX3, BBS7,
SNAP23, IFT25, RANGRF, HPS4, DRD1, TLR2, RAB3GAP2, RGPD4, RPGR, STAM2, HAP1, KIF20A, LRP1B, TRAF3IP2, VLDLR, BCL6, AP1G2, TIMM22, PDCD6IP, NUP133, UBA52, TIMM50, SLC15A4, AP4S1, TRAK1,
TPR, ANK1, VCP, RPLP2, ANK3, RANBP3, EXOC1, SPTBN1, LIN7A, MAFA, YIPF5, RAB19, IPO9, KPNA6, RPS3, SPCS1, SEC61A1, NLRC4, AFTPH, SNAP91, RAB36, USO1, SNX25, MCM3AP, STX8,
ANXA2, OPTN, CACNA1C, SRPRA, ZMAT3, RPL30, WASHC3, SNX11, RPL11, EHD3, RAB1A, SCG2, RFFL, VPS16, AIP, IFT22, SNX10, FKBP1B, CCDC93, FUZ, JAGN1, STX6, BLZF1, RPL41, HGS,
S100A13, EXOC5, UEVLD, SNX14, FAM3B, EIF5A2, GCC1, GDI1, ATP6V0C, AP3B2, RAB11FIP1, TGFBRAP1, RPL39, CLTA, IPO4, RAB5B, RAB18, CEP290, SNCG, RPS10, RAB13, CHMP7, ATG16L2, DNAJC15, RABL2A,
RPAIN, MFN2, RPS9, TRAPPC8, AP3M2, SSR1, RHOB, SERAC1, STX3, AP1S1, ARHGEF2, VAMP2, TSNARE1, VPS52, SYNDIG1, SEC24D, MYRIP, RAB7A, EIF2D, KIF13B, ATP10A, RPN1, COG5, TMCO6, RPS11,
RAB3A, RABEP1, RPS15A, RPL32, SNX6, STAT3, CLU, STX12, LCA5, RPS19, DUOXA1, EXOC7, RPL35, TIMM23, RINL, GDAP1, RAB10, CDC37, AP2S1, NECAP2, STX2, CD40LG, STXBP3, SEH1L, RANBP2,
SMURF1, SNX4, CHMP1B, PACS2, APBA1, SNX1, MON2, RPS16, PRKCB, RAB20, REP15, SEC24B, ARL6IP1, TSPO, RIMS1, SNF8, RP2, NUP35, KPNA5, SRPRB, RPS4X, RTP3, MTERF4, CCL19, PTPN23,
VIP, STXBP1, JAK2, CHMP4C, TIMM8A, NUP42, CHP2, GGA2, VPS36, STEAP3, VPS26A, DNM2, HES1, SLC15A3, TCIRG1, ATG4C, VAMP5, TMED2, KDELR1, ARFGAP1, EIF5A, AP2B1, CD3G, DDX19B, PTPRN,
KRT18, COPZ1, PDCD6, RPL37, SURF4, KDELR2, IL1RN, RAPGEF4, ARF5, TOMM7, STX1B, ENTR1, HPS1, INPP5K, OS9, PIK3R2, TOM1, TCP1
